Organism: Drosophila melanogaster
Source: FlyEnrichr library GO Biological Process GeneRIF
Set type: genes linked to the term through PubMed papers that mention both

Genes (19):
- 192347
- asf1 (anti-silencing factor 1)
- Bin1 (Bicoid interacting protein 1)
- CBP (sarcoplasmic calcium-binding protein)
- gro (groucho)
- HDAC1 (Histone deacetylase 1)
- HDAC3 (Histone deacetylase 3)
- Jra (Jun-related antigen)
- Kdm4A (Lysine demethylase 4A)
- Kdm5 (Lysine demethylase 5)
- Kr (Kruppel)
- Lsd-1 (Lipid storage droplet-1)
- N (Notch)
- Nap1 (Nucleosome assembly protein 1)
- Pc (Polycomb)
- Pi3K92E (Phosphatidylinositol 3-kinase 92E)
- Sin3A (Sin3A)
- trx (trithorax)
- ttk (tramtrack)

Set: histone H3 deacetylation (GO:0070932)
